Phenotype: internal hemorrhage
Species: Mus musculus
Database: Mouse Genome Informatics, Mammalian Phenotype annotations of single-gene genotypes
Description: blood loss in the interior of the body due to vessel rupture or dysmorphology
Identifier: MP:0001634
Synonyms: internal bleeding; internal haemorrhage
Parent terms: is a hemorrhage
Child terms with annotated genes: gastrointestinal hemorrhage (43); kidney hemorrhage (14); lung hemorrhage (52); intracranial hemorrhage (101); liver hemorrhage (33); ovary hemorrhage (9); uterine hemorrhage (6); hemothorax (10); hemarthrosis (2); hemoperitoneum (10); spinal hemorrhage (18); eye hemorrhage (58); heart hemorrhage (54); lymph node hemorrhage (1); muscle hemorrhage (1); vaginal hemorrhage (3); testicular hemorrhage (1); subcutaneous hemorrhage (10)

Genes whose perturbation gives this phenotype (84):
- Clec1b (C-type lectin domain family 1, member b): Clec1b<tm1Lex>/Clec1b<tm1Lex> PMID:20562862
- F9 (coagulation factor IX): F9<tm1Dws>/Y PMID:9354664
- Fgg (fibrinogen gamma chain): Fgg<tm1Fjc>/Fgg<tm1Fjc> PMID:10980108
- Atox1 (antioxidant 1 copper chaperone): Atox1<Gt(IRESBetageo)3Pgr>/Atox1<Gt(IRESBetageo)3Pgr> PMID:11391006
- Runx1 (runt related transcription factor 1): Runx1<tm1Spe>/Runx1<tm1Spe> PMID:8622955; Runx1<tm1Dow>/Runx1<tm1Dow> PMID:8565077; Runx1<tm1Sata>/Runx1<tm1Sata> PMID:10943840; 2 more
- F10 (coagulation factor X): F10<tm1Edr>/F10<tm1Edr> PMID:10739370; F10<tm1Ccmt>/F10<tm1Ccmt> PMID:18036190
- Lrp1 (low density lipoprotein receptor-related protein 1): Lrp1<tm1Her>/Lrp1<tm1Her> PMID:1423604
- Lats1 (large tumor suppressor): Lats1<tm1Tx>/Lats1<tm1Tx> PMID:9988269
- F3 (coagulation factor III, tissue factor): F3<tm1Gjb>/F3<tm1Gjb> PMID:9192667
- Aggf1 (angiogenic factor with G patch and FHA domains 1): Aggf1<Gt(PT036)Byg>/Aggf1<+> PMID:27522498; Aggf1<tm1Qkw>/Aggf1<+> PMID:27522498
- Zfand5 (zinc finger, AN1-type domain 5): Zfand5<Gt(ROSA)72Sor>/Zfand5<Gt(ROSA)72Sor> PMID:17143286
- Dnm1l (dynamin 1-like): Dnm1l<tm1.2Hise>/Dnm1l<tm1.2Hise> PMID:19752021
- Med30 (mediator complex subunit 30): Med30<m1Btlr>/Med30<m1Btlr>
- Epcam (epithelial cell adhesion molecule): Epcam<Gt(RST412)Byg>/Epcam<Gt(RST412)Byg> PMID:23209569
- Erg (ETS transcription factor): Erg<tm2Poet>/Erg<tm2Poet> PMID:22932696
- Cbfb (core binding factor beta): Cbfb<tm1Ppl>/Cbfb<+> PMID:8929537; Cbfb<tm3Ppl>/Cbfb<+> PMID:20478528; Cbfb<tm6Ppl>/Cbfb<tm6Ppl> PMID:28819283
- Tmsb4x (thymosin, beta 4, X chromosome): Tmsb4x<tm1Prri>/Tmsb4x<tm1Prri> PMID:22723298
- Mrtfb (myocardin related transcription factor B): Mrtfb<tm1.1Msp>/Mrtfb<tm1.1Msp> PMID:22899851
- Tcf7l1 (transcription factor 7 like 1 (T cell specific, HMG box)): Tcf7l1<tm1.1Bjme>/Tcf7l1<tm1.1Bjme> PMID:22573616
- F7 (coagulation factor VII): F7<tm1Pec>/F7<tm1Pec> PMID:9384381
- Itga2b (integrin alpha 2b): Itga2b<tm1Tlr>/Itga2b<tm1Tlr> PMID:10942384
- Hgf (hepatocyte growth factor): Hgf<tm1Cbm>/Hgf<tm1Cbm> PMID:7854452
- Wdr4 (WD repeat domain 4): Wdr4<tm1.1Hsi>/Wdr4<tm1.1Hsi> PMID:26751069
- Nfe2 (nuclear factor, erythroid derived 2): Nfe2<tm1Sho>/Nfe2<tm1Sho> PMID:7774011
- Smg1 (SMG1 nonsense mediated mRNA decay associated PI3K related kinase): Smg1<Gt(RRT449)Byg>/Smg1<Gt(RRT449)Byg> PMID:20566848
- Adgra2 (adhesion G protein-coupled receptor A2): Adgra2<tm1Cjku>/Adgra2<tm1Cjku> PMID:21071672
- Gfi1b (growth factor independent 1B): Gfi1b<tm1Tmo>/Gfi1b<tm1Tmo> PMID:17095621
- Twist1 (twist basic helix-loop-helix transcription factor 1): Twist1<tm1Bhr>/Twist1<tm2.1Bhr> PMID:17868088; Twist1<tm1Bhr>/Twist1<tm1Bhr> PMID:17868088
- Vezf1 (vascular endothelial zinc finger 1): Vezf1<tm1Stmn>/Vezf1<tm1Stmn> PMID:15882861; Vezf1<tm1Stmn>/Vezf1<+> PMID:15882861
- Mlst8 (MTOR associated protein, LST8 homolog (S. cerevisiae)): Mlst8<tm1Lex>/Mlst8<tm1Lex> PMID:17141160
- C1galt1c1 (C1GALT1-specific chaperone 1): C1galt1c1<tm1.2Rdcu>/Y PMID:20439703
- F5 (coagulation factor V): F5<tm1Dgi>/F5<tm1Dgi> PMID:8900278
- Stxbp5l (syntaxin binding protein 5-like): Stxbp5l<tm1.1Aljg>/Stxbp5l<tm1.1Aljg> PMID:24744148
- Abi1 (abl interactor 1): Abi1<tm1Pen>/Abi1<tm1Pen> PMID:21173240
- Wnk1 (WNK lysine deficient protein kinase 1): Wnk1<Gt(OST38262)Lex>/Wnk1<Gt(OST38262)Lex> PMID:19644017
- Trappc9 (trafficking protein particle complex 9): Trappc9<tm1a(EUCOMM)Wtsi>/Trappc9<tm1a(EUCOMM)Wtsi>
- Klf2 (Kruppel-like transcription factor 2 (lung)): Klf2<tm1Jml>/Klf2<tm1Jml> PMID:9367982; Klf2<tm1Hhn>/Klf2<tm1Hhn> PMID:24905170
- Ggcx (gamma-glutamyl carboxylase): Ggcx<tm1Dgi>/Ggcx<tm1Dgi> PMID:17327402
- Rela (Rela proto-oncogene, NFKB subunit): Rela<tm1Bal>/Rela<tm1Bal> PMID:7603567; Rela<tm1Bal>/Rela<tm1Bal> PMID:10518539
- Adam17 (a disintegrin and metallopeptidase domain 17): Adam17<tm1Imx>/Adam17<tm1Imx> PMID:20976179
- Ramp2 (receptor (calcitonin) activity modifying protein 2): Ramp2<tm1.1Tash>/Ramp2<tm1.1Tash> PMID:18097473
- Eng (endoglin): Eng<tm1Mle>/Eng<+> PMID:10562296
- Tsc2 (TSC complex subunit 2): Tsc2<tm2.2Djk>/Tsc2<tm2.2Djk> PMID:19357198
- Wdr91 (WD repeat domain 91): Wdr91<tm1.1Bcgen>/Wdr91<tm1.1Bcgen> PMID:28860274
- Gtf2i (general transcription factor II I): Gtf2i<Gt(XE029)Byg>/Gtf2i<Gt(XE029)Byg> PMID:19109438
- Ankrd17 (ankyrin repeat domain 17): Ankrd17<tm1.1Yty>/Ankrd17<tm1.1Yty> PMID:19619540
- Twsg1 (twisted gastrulation BMP signaling modulator 1): Twsg1<tm1Nosa>/Twsg1<tm1Nosa> PMID:12665593
- Chtop (chromatin target of PRMT1): Chtop<tm1a(EUCOMM)Wtsi>/Chtop<tm1a(EUCOMM)Wtsi>
- Rasa3 (RAS p21 protein activator 3): Rasa3<scat>/Rasa3<scat> PMID:2383655
- Krt8 (keratin 8): Krt8<tm1Rgo>/Krt8<tm1Rgo> PMID:7686525
- Fermt3 (fermitin family member 3): Fermt3<tm1Ref>/Fermt3<tm1Ref> PMID:18278053
- Reck (reversion-inducing-cysteine-rich protein with kazal motifs): Reck<tm1Ito>/Reck<tm1Ito> PMID:11747814
- Ep300 (E1A binding protein p300): Ep300<tm1Reck>/Ep300<+> PMID:14517255
- Fbxl5 (F-box and leucine-rich repeat protein 5): Fbxl5<tm1Kei>/Fbxl5<tm1Kei> PMID:21907140
- Tonsl (tonsoku-like, DNA repair protein): Tonsl<em1Tjch>/Tonsl<em1Tjch> PMID:30773278
- Tulp3 (TUB like protein 3): Tulp3<tm1Jng>/Tulp3<tm1Jng> PMID:11406614
- Adgrg6 (adhesion G protein-coupled receptor G6): Adgrg6<tm1Apr>/Adgrg6<tm1Apr> PMID:21124978
- Cacna1c (calcium channel, voltage-dependent, L type, alpha 1C subunit): Cacna1c<tm1Itl>/Cacna1c<tm1Itl> PMID:21216955
- Hdac7 (histone deacetylase 7): Hdac7<tm1Eno>/Hdac7<tm1Eno> PMID:16873063
- Myo18b (myosin XVIIIb): Myo18b<tm1Jyo>/Myo18b<tm1Jyo> PMID:18761673
- Adar (adenosine deaminase, RNA-specific): Adar<tm1.1Knk>/Adar<tm1.1Knk> PMID:14613934
- Lmf1 (lipase maturation factor 1): Lmf1<cld>/Lmf1<cld> PMID:6857276
- C9orf72 (C9orf72, member of C9orf72-SMCR8 complex): C9orf72<tm1Eggn>/C9orf72<tm1Eggn> PMID:27412785
- Fadd (Fas associated via death domain): Fadd<tm1Mak>/Fadd<tm1Mak> PMID:9506948
- Fbln1 (fibulin 1): Fbln1<Gt(XST011)Byg>/Fbln1<Gt(XST011)Byg> PMID:18538758
- Hoxb (homeobox B cluster): Hoxb<tm1Brd>/Hoxb<tm1Brd> PMID:10885747
- Mgp (matrix Gla protein): Mgp<tm1Kry>/Mgp<tm1Kry> PMID:9052783
- Vwf (Von Willebrand factor): Vwf<tm1Wgr>/Vwf<tm1Wgr> PMID:9689113
- Lpar4 (lysophosphatidic acid receptor 4): Lpar4<tm1Sati>/Y PMID:20713964; Lpar4<tm1Sati>/Lpar4<tm1Sati> PMID:20713964
- Tdg (thymine DNA glycosylase): Tdg<tm1Psch>/Tdg<tm1Psch> PMID:21278727; Tdg<tm2Psch>/Tdg<tm2Psch>
- F2 (coagulation factor II): F2<tm2Jld>/F2<tm2Jld> PMID:21436072
- Tmem94 (transmembrane protein 94): Tmem94<em1Mcvm>/Tmem94<em1Mcvm> PMID:30526868
- Vkorc1 (vitamin K epoxide reductase complex, subunit 1): Vkorc1<tm1.2Kry>/Vkorc1<tm1.2Kry> PMID:25753038
- Suco (SUN domain containing ossification factor): Suco<Gt(KST050)Byg>/Suco<Gt(KST050)Byg> PMID:20440000
- Parl (presenilin associated, rhomboid-like): Parl<tm1.1Bdes>/Parl<tm1.1Bdes> PMID:30578322
- Lama4 (laminin, alpha 4): Lama4<tm1Ktry>/Lama4<tm1Ktry> PMID:11809810
- Mia3 (MIA SH3 domain ER export factor 3): Mia3<tm1Lex>/Mia3<tm1Lex> PMID:21606205
- Fgf16 (fibroblast growth factor 16): Fgf16<tm1Paca>/Y PMID:18565327
- Plcg2 (phospholipase C, gamma 2): Plcg2<tm1Ichi>/Plcg2<tm1Ichi> PMID:19056831; Plcg2<al>/Plcg2<al> PMID:19056831
- Mus81 (MUS81 structure-specific endonuclease subunit): Mus81<tm1Esse>/Mus81<tm1Esse> PMID:17293478
- Alpl (alkaline phosphatase, liver/bone/kidney): Alpl<tm1Jlm>/Alpl<tm1Jlm> PMID:9056646
- Gtf2ird1 (general transcription factor II I repeat domain-containing 1): Gtf2ird1<Gt(XE465)Byg>/Gtf2ird1<Gt(XE465)Byg> PMID:19109438
- Pik3ca (phosphatidylinositol-4,5-bisphosphate 3-kinase catalytic subunit alpha): Pik3ca<tm1Bvan>/Pik3ca<tm1Bvan> PMID:18449193
- Rhoj (ras homolog family member J): Rhoj<tm1.2Auem>/Rhoj<tm1.2Auem> PMID:24434213

Further genes annotated to more specific terms (297):
Abca1, Abca3, Abcb4, Ace2, Acsl5, Actn4, Acvrl1, Adamts1, Adamts3, Adcy9, Adgrl4, Adig, Adm, Alkbh1, Anxa7, Ap3b1, Apaf1, Apc, App, Aqp3, Arhgap31, Arid4a, Atp1b1, Atp7a, Awat2,
B3gnt6, Birc6, Braf, C1galt1, Carm1, Casp8, Casp9, Ccdc134, Ccdc85c, Ccm2, Ccr2, Cd109, Cd36, Cdh26, Cep41, Cfap54, Cfh, Chd2, Clec5a, Clic5, Cog6, Col18a1, Col1a1, Col2a1, Col4a1,
Col4a3, Commd9, Cpt2, Crebbp, Crhr1, Crim1, Csmd3, Ctnnb1, Cx3cr1, Cxadr, Cxcl12, Cxcr4, Cycs, Cyp11a1, Cyp19a1, Disc1, Dnase1l2, Dpp4, Dsg2, Dzank1, E2f5, Eef1d, Efna5, Eif4ebp3, Epha3,
Esr1, Evc2, F13a1, F2r, Faim, Fanca, Fas, Fbn1, Fbxo41, Fbxw7, Fes, Ffar2, Fga, Fgl2, Fkbp1a, Fli1, Flt4, Foxc1, Foxc2, Foxf1, Foxp3, Foxs1, Fras1, Fshr, Fut8,
Fzd4, G3bp1, Gab1, Git1, Gldc, Glrx3, Gne, Gpr4, Grhl3, Grin1, Grip1, Gt(ROSA)26Sor, Gulo, Gys1, Hacd2, Hacd3, Hand1, Hdac8, Heg1, hle, Hnrnpd, Hopx, Hsf2, Hspa5, Hspg2,
Ifnar1, Ift140, Igf2r, Ikbkb, Ikbkg, Il18, Il2, Il6st, Inha, Ino80c, Inpp5d, Inpp5e, Itga4, Itga7, Itgav, Itgb3, Itgb8, Jag1, Jam3, Jup, Kctd1, Kdm2b, Kdm3a, Kif27, Kif6,
Kirrel1, Kitl, Kpna1, Krt18, l11Jus19, Lamc1, Lats2, Lemd2, Lif, Llgl1, Lox, Lpcat1, Lrsam1, Lyplal1, Lyz2, Lztr1, M6pr, Mafb, Man1a2, Map2k4, Map3k8, Map3k9, Mapk7, Mgat2, Mmp10,
Mmut, Morc2a, Msi1, Msi2, Muc13, Muc2, Myd88, Myh10, Naca, Ndufs4, Neurl4, Nf1, Nfatc1, Nfe2l2, Nhlh2, Nlrp6, Nme5, Nos3, Nphs2, Nr1h3, Nsg1, Ntf3, Ntrk3, Odad3, Pcnt,
Pdgfa, Pdgfrb, Pfkfb4, Pglyrp1, Pglyrp2, Pglyrp3, Pglyrp4, Pilra, Pkd1, Pkp2, Plat, Pld4, Plg, Plod3, Plxnd1, Pnpla6, Polb, Por, Prdm1, Prdx6, Prmt7, Proc, Pros1, Prrc2b, Psen1,
Psen2, Ptger4, Ptk2, Ptpn9, Rabl2, Rala, Rb1cc1, Rbp4, Rbpms, Relb, Rhbdf1, Rheb, Rpgrip1l, Rspo2, Rtel1, Runx1t1, Ryk, Scg5, Sec23a, Serpinc1, Serpine1, Sh3pxd2b, Slc12a2, Slc23a2, Slit3,
Socs7, Ssr2, Sufu, Syk, T, Tab1, Tab2, Tbk1, Tbx3, Tcf21, Tek, Tfpi, Tgfb1, Tgfb3, Tgfbr1, Tgfbr2, Thbs1, Ticam1, Timp1, Tll1, Tlr2, Tlr4, Tmem145, Tmem163, Tnfrsf21,
Tnnt3, Trp53bp2, Trp73, Tspan12, Ube3b, Ube4b, Ulk4, Usp18, Vcan, Vegfa, Vipr1, Vstm2a, Wasf2, Wnt7b, Wt1, Xiap, Ybx1, Ypel3, Zbtb20, Zfp36l2, Zfp385a, Zhx3
